# insulin secretion

Organism: Xenopus tropicalis
Source: Gene Ontology annotations
Aspect: biological process
Evidence codes: IBA biological aspect of ancestor; IEA electronic annotation

The regulated release of proinsulin from secretory granules accompanied by cleavage of proinsulin to form mature insulin. In vertebrates, insulin is secreted from B granules in the B cells of the vertebrate pancreas and from insulin-producing cells in insects.

Genes annotated directly (5):
- fam3b (FAM3 metabolism regulating signaling molecule B): involved in, IBA
- hnf1a (HNF1 homeobox A): acts upstream of or within, IEA
- hnf1b (HNF1 homeobox B): acts upstream of or within, IEA
- mafa (v-maf avian musculoaponeurotic fibrosarcoma oncogene homolog A): involved in, IBA
- slc30a8 (solute carrier family 30 (zinc transporter), member 8): involved in, IBA

Further genes annotated to more specific terms (3):
- ptprn2 (protein tyrosine phosphatase receptor type N2)
- ptprn (protein tyrosine phosphatase receptor type N)
- selenot (selenoprotein T)

Identifier: GO:0030073
Parent terms: is a protein secretion; is a peptide hormone secretion
Child terms with annotated genes: insulin secretion involved in cellular response to glucose stimulus (3)
